Organism: Homo sapiens
Source: Enrichr library Rummagene signatures
Set type: gene sets mined from supplementary tables of open-access papers
Resource: https://rummagene.com/

Labelled down (370):
EEPD1 MMP28 VASH2 YPEL2 OCM2 ZNF516 VSIG1 MYOM2 TSC22D3 GSN CCR9 FGD3 ITPKB KLF2 RLN1 CD101 SPON1 SESN1 LEF1 NCF1C ITGB5 DAB2 PAQR8 GLIS3 PRX
SHISAL2A KCNJ15 TLE4 REPS2 PER1 NCCRP1 SULT1B1 TSPAN14 ZBTB20 NHSL2 TDRD6 NTSR1 EPHB6 ZSCAN18 A2M SERPINE1 LRP6 BMF DEPDC7 ADARB1 BACH2 PRRC2B ATG14 NHSL3 FBLN7
FRAT2 ADGRG6 MAP3K1 ROM1 CLIC3 CRIP2 FXYD7 ZNF318 CRYBG2 ITGA5 PLD4 ABLIM1 ADAM23 RFX2 LYPD3 TLE2 HVCN1 CAMSAP2 LSR AKR1C4 SCNN1A KCNMB3 TNFRSF10C CYBB IL7R
AHNAK TCF4 YPEL3 ZCCHC18 ST6GALNAC2 DRC2 CFAP184 LRRK1 OLFM2 ERBIN TNFRSF10A AMIGO1 WDFY4 GPR146 LDLRAD4 PDCD4 GABARAPL1 HLA-DQB1 ZFP36L2 HEY2 NCF1B PYGM TAMALIN GRB10 DPYSL3
SNX30 ARRDC2 AKR1C1 EEIG1 YPEL4 SERPINF1 TLR6 CYTH3 GEM KBTBD11 ALDH2 SLC43A1 SLC11A1 ABCB4 PLCD1 CNOT6L EPHA1 SLC16A10 CRIP1 PHLDB3 CCL24 SERPINE2 PLEC TBC1D16 MYB
WNT7A HPCAL4 REEP2 RUBCNL SLC25A53 SLC40A1 MRC1 NKD1 RHBDL1 TLE3 ERP27 IL9R GIMAP1 PTPRS SKIL ST14 ANKRD55 BNIP3L CTSW FGF11 SIRPB1 FBXO34 IRF2BP2 JUN LDLRAP1
FXYD1 LONRF2 STEAP4 IL17RE BCL9L GCNT4 FBXO32 ZNF831 TCL1A ZNF483 PI16 DAPK2 PDGFB MTUS2 PITPNM2 MTSS1 KLF7 PIK3IP1 FRAT1 NT5E KLHL24 MEF2C NRCAM SULF2 PLLP
SELENOM COL6A3 CTSF ISM1 LRRN3 GKAP1 RNF168 TYROBP BTK PLEKHO1 IGF1R GRAP HDAC5 ZNF652 MBOAT4 PDE7A TCAP TTC28 ZNF853 PITPNC1 CR1 ABHD4 NLRC3 KLRG1 CR1L
TBL1Y TGFBR2 GSDME TGFBI CD52 ABCB1 LIME1 SLC7A11 NEBL SARAF BBC3 PACSIN1 CYP27A1 BCL11A EPHX1 CD180 IGSF6 GTF2IRD1 DNAH6 ZBTB18 P2RY10 CST3 NOG PBXIP1 RNF166
TBL1X CHGB AQP3 BMPR2 GAL3ST4 FMNL3 ZNF704 PALD1 KCNK7 IDS HLA-DQB2 TCP11L2 BAIAP3 CELA1 TAS1R3 SMAD7 AXIN2 ERBB3 NUAK2 CD5 GDF10 CDK5R1 TNFRSF10B LPL CAMK1D
RASGRP2 ZBTB10 SDK2 PTCH1 CUEDC1 DGKH CD6 GPNMB SYK WHAMM NELL2 ZFYVE9 DPEP2 CDC42BPG CSF1R AKR1C3 IL16 ZCCHC12 RIN3 NCF1 EVI2B CD36 PTPRJ ICOSLG DACT3
ACE TIPE1 GAREM1 PKIA GRAPL FXYD5 EPHA4 DSC1 SELENON ZNF667 RASL10B FCMR CSGALNACT1 FBLN5 MAML2 CFP SPOCK2 ANKH GLIPR1 PTK2 ID3 CD27 LAPTM5 ARRDC3 PMEPA1
TSPAN2 OSGIN1 SORL1 PGLYRP2 CHMP7 OCIAD2 WNT10A IRS2 LY9 SEMA4C SLC22A17 SIRPG TRIM2 TNFRSF10D SUN2 SCML4 EDAR NOL4L LYSMD2 NET1 P2RY6 ZNF821 ARAP3 SLCO3A1 CRACDL
S1PR4 SARDH RGMB PTGDR2 QPCT DEF6 MAML3 SBK1 SIAH3 ARHGAP9 TMEM204 RLN2 CEP68 EVI2A APBA2 SH3RF3 PASK CD96 TMEM229B SPI1 LYZ MAN1C1 ADAMTSL2 SPIB TBXA2R
BEND5 PRKACB PLEKHA1 MYO7A AKR1C2 PTPRO ACVR2A OCM EFHC2 TMEM245 DPF3 SLC48A1 GPA33 COLEC12 CD9 ARHGAP32 IRAG2 GABARAPL3 FCGBP TCF7

Set: PMC4596691-pone.0140049.s005.xlsx-anti CD3 CD28 DE genes-Down-regulated
Study: PMC4596691
